Mast cells, Lung
Homo sapiens, singleCellBase

Subtypes: B-CELL 4
Papers: Phenotype molding of stromal cells in the lung tumor microenvironment | Proliferating SPP1/MERTK-expressing macrophages in idiopathic pulmonary fibrosis | Single-cell analysis reveals fibroblast heterogeneity and myofibroblasts in systemic sclerosis-associated interstitial lung disease | scRNA-seq assessment of the Human lung, spleen, and esophagus tissue stability after cold preservation | Regenerative lineages and immune-mediated pruning in lung cancer metastasis
Tissue: Lung

Markers, PMID 29988129 (23):
- TPSAB1 (tryptase alpha/beta 1)
- SAMSN1 (SAM domain, SH3 domain and nuclear localization signals 1)
- CLU (clusterin)
- RGS1 (regulator of G protein signaling 1)
- LAPTM4A (lysosomal protein transmembrane 4 alpha)
- TPSB2 (tryptase beta 2)
- AREG (amphiregulin)
- HDC (histidine decarboxylase)
- VWA5A (von Willebrand factor A domain containing 5A)
- KIT (KIT proto-oncogene, receptor tyrosine kinase)
- MAOB (monoamine oxidase B)
- RP11- 354E11.2
- HPGDS (hematopoietic prostaglandin D synthase)
- LTC4S (leukotriene C4 synthase)
- CPA3 (carboxypeptidase A3)
- SLC26A2 (solute carrier family 26 member 2)
- RHEX (regulator of hemoglobinization and erythroid cell expansion)
- RGS13 (regulator of G protein signaling 13)
- PTGS1 (prostaglandin-endoperoxide synthase 1)
- RGS2 (regulator of G protein signaling 2)
- MS4A2 (membrane spanning 4-domains A2)
- SLC18A2 (solute carrier family 18 member A2)
- NSMCE1 (NSE1 component of SMC5/6 complex)

Markers, PMID 31221805 (1):
TPSAB1

Markers, PMID 31405848 (1):
- TPSAB1 (tryptase alpha/beta 1)

Markers, PMID 31892341 (1):
TPSB2

Markers, PMID 32042191 (3):
VIM, CD33, KIT

Markers, PMID 32327726 (2):
CPA3, TPSAB1

Markers, PMID 32385277 (3):
- KIT (KIT proto-oncogene, receptor tyrosine kinase)
- GATA2 (GATA binding protein 2)
- MS4A2 (membrane spanning 4-domains A2)

Markers, PMID 32398875 (1):
- TPSB2 (tryptase beta 2)

Markers, PMID 32479746 (1):
- CPA3 (carboxypeptidase A3)

Markers, PMID 32549766 (3):
- CAP3
- TPSAB1 (tryptase alpha/beta 1)
- TPSB2 (tryptase beta 2)

Markers, PMID 32580738 (2):
TPSAB1 TPSB2

Markers, PMID 33144684 (5):
- CLU (clusterin)
- TPSAB1 (tryptase alpha/beta 1)
- CPA3 (carboxypeptidase A3)
- MS4A2 (membrane spanning 4-domains A2)
- TPSB2 (tryptase beta 2)
